Set: swi/snf superfamily-type complex
Species: Homo sapiens
Database: Harmonizome dataset COMPARTMENTS Curated Protein Localization Evidence Scores
Description: A protein complex that contains an ortholog of the Saccharomyces ATPase Swi2/Snf2 as one of the core components and mediates assembly of nucleosomes, changes to the spacing or structure of nucleosomes, or some combination of those activities in a manner that requires ATP. (Gene Ontology, GO_0070603)
Set type: cellular component
Association: protein-cellular component associations by integrating evidence from manual literature curation
Measurement: association by literature curation

Genes (61):
- ARID1B (AT-rich interaction domain 1B)
- HMGXB4 (HMG-box containing 4)
- SMARCD1 (SWI/SNF related BAF chromatin remodeling complex subunit D1)
- SMARCD2 (SWI/SNF related BAF chromatin remodeling complex subunit D2)
- EP400 (E1A binding protein p400)
- KAT5 (lysine acetyltransferase 5)
- MTA2 (metastasis associated 1 family member 2)
- YY1 (YY1 transcription factor)
- RUVBL2 (RuvB like AAA ATPase 2)
- RUVBL1 (RuvB like AAA ATPase 1)
- ACTR5 (actin related protein 5)
- ACTR8 (actin related protein 8)
- RBBP7 (RB binding protein 7, chromatin remodeling factor)
- RBBP4 (RB binding protein 4, chromatin remodeling factor)
- TFPT (TCF3 fusion partner)
- BAZ1A (bromodomain adjacent to zinc finger domain 1A)
- ACTL6A (actin like 6A)
- ING3 (inhibitor of growth family member 3)
- SMARCA5 (SNF2 related chromatin remodeling ATPase 5)
- SMARCA4 (SWI/SNF related BAF chromatin remodeling complex subunit ATPase 4)
- SMARCA2 (SWI/SNF related BAF chromatin remodeling complex subunit ATPase 2)
- SMARCA1 (SNF2 related chromatin remodeling ATPase 1)
- INO80C (INO80 complex subunit C)
- INO80B (INO80 complex subunit B)
- INO80E (INO80 complex subunit E)
- ARID1A (AT-rich interaction domain 1A)
- DAXX (death domain associated protein)
- CHD4 (chromodomain helicase DNA binding protein 4)
- BRD8 (bromodomain containing 8)
- HDAC2 (histone deacetylase 2)
- HDAC1 (histone deacetylase 1)
- GATAD2A (GATA zinc finger domain containing 2A)
- CHRAC1 (chromatin accessibility complex subunit 1)
- ATRX (ATRX chromatin remodeler)
- ANP32E (acidic nuclear phosphoprotein 32 family member E)
- INO80 (INO80 complex ATPase subunit)
- SMARCC1 (SWI/SNF related BAF chromatin remodeling complex subunit C1)
- SMARCC2 (SWI/SNF related BAF chromatin remodeling complex subunit C2)
- BACC1 (BPTF associated chromatin complex component 1)
- SMARCE1 (SWI/SNF related BAF chromatin remodeling complex subunit E1)
- TRRAP (transformation/transcription domain associated protein)
- NFRKB (nuclear factor related to kappaB binding protein)
- UCHL5 (ubiquitin C-terminal hydrolase L5)
- SMARCD3 (SWI/SNF related BAF chromatin remodeling complex subunit D3)
- BPTF (bromodomain PHD finger transcription factor)
- MCRS1 (microspherule protein 1)
- CECR2 (CECR2 histone acetyl-lysine reader)
- SMARCB1 (SWI/SNF related BAF chromatin remodeling complex subunit B1)
- CHD3 (chromodomain helicase DNA binding protein 3)
- ACTL6B (actin like 6B)
- PHF10 (PHD finger protein 10)
- NCR1 (natural cytotoxicity triggering receptor 1)
- CHD5 (chromodomain helicase DNA binding protein 5)
- RSF1 (remodeling and spacing factor 1)
- MBD3 (methyl-CpG binding domain protein 3)
- RB1 (RB transcriptional corepressor 1)
- CSNK2A1 (casein kinase 2 alpha 1)
- DPF1 (double PHD fingers 1)
- DPF3 (double PHD fingers 3)
- SALL1 (spalt like transcription factor 1)
- MTA1 (metastasis associated 1)
